CFTR (Homo sapiens): relations recorded in curated interaction databases (part 5 of 5)

CFTR interacts with SLC6A8 (IntAct) [PMID 36012204]; SLC6A9 (IntAct) [PMID 36012204]; SLC7A1 (IntAct) [PMID 36012204]; SLC7A10 (IntAct) [PMID 35156780]; SLC7A11 (IntAct) [PMID 36012204]; SLC7A2 (IntAct) [PMID 36012204]; SLC7A3 (IntAct) [PMID 36012204]; SLC7A5 (IntAct) [PMID 36012204]; SLC7A6 (IntAct) [PMID 36012204]; SLC9A1 (IntAct) [PMID 26618866]; SLC9A2 (IntAct) [PMID 16203867]; SLC9A6 (HPRD) [PMID 11707463]; SLC9B1 (IntAct) [PMID 35156780]; SLIRP (IntAct/BioGRID) [PMID 26618866]; SLITRK2 (IntAct) [PMID 35156780]; SLITRK5 (IntAct) [PMID 36012204]; SLK (IntAct) [PMID 36012204]; SLMAP (IntAct) [PMID 36012204]; SMAD5 (IntAct) [PMID 36012204]; SMAP2 (IntAct) [PMID 36012204]; SMARCA5 (IntAct) [PMID 36012204]; SMARCC2 (IntAct/BioGRID) [PMID 26618866]; SMARCD1 (IntAct) [PMID 35156780]; SMARCD2 (IntAct) [PMID 36012204]; SMC1A (IntAct) [PMID 36012204].
CFTR interacts with SMC2 (IntAct) [PMID 36012204]; SMC3 (IntAct) [PMID 36012204]; SMC4 (IntAct/BioGRID) [PMID 26618866, 36012204]; SMCHD1 (IntAct) [PMID 36012204]; SMCR8 (IntAct) [PMID 36012204]; SMIM21 (IntAct) [PMID 35156780]; SMN1 (IntAct) [PMID 36012204]; SMN2 (IntAct) [PMID 36012204]; SMPD4 (IntAct) [PMID 36012204]; SMTN (IntAct) [PMID 29924966]; SMYD1 (IntAct) [PMID 35156780]; SMYD3 (IntAct) [PMID 35156780]; SNAP23 (IntAct/BioGRID/HPRD) [PMID 12209004, 31324722, 36012204]; SNAP29 (IntAct) [PMID 36012204]; SNAP47 (IntAct) [PMID 36012204]; SNCA (IntAct) [PMID 36012204]; SND1 (IntAct) [PMID 36012204]; SNF8 (IntAct) [PMID 36012204]; SNRNP200 (IntAct) [PMID 31324722, 36012204]; SNRPA (IntAct/BioGRID) [PMID 26618866]; SNRPA1 (IntAct) [PMID 36012204]; SNRPD1 (IntAct) [PMID 31324722]; SNRPD2 (IntAct) [PMID 31324722, 36012204]; SNRPD3 (IntAct) [PMID 31324722]; SNRPF (IntAct) [PMID 36012204].
CFTR interacts with SNRPN (IntAct) [PMID 35156780, 36012204]; SNTB1 (IntAct) [PMID 36012204]; SNTB2 (IntAct) [PMID 36012204]; SNU13 (IntAct) [PMID 36012204]; SNX1 (IntAct) [PMID 36012204]; SNX12 (IntAct) [PMID 36012204]; SNX18 (IntAct) [PMID 36012204]; SNX2 (IntAct) [PMID 36012204]; SNX27 (IntAct/BioGRID) [PMID 26618866, 36012204]; SNX3 (IntAct) [PMID 36012204]; SNX4 (IntAct/BioGRID) [PMID 17110338, 36012204]; SNX5 (IntAct) [PMID 36012204]; SNX9 (IntAct/BioGRID) [PMID 17110338, 36012204]; SOAT1 (IntAct) [PMID 36012204]; SON (IntAct) [PMID 36012204]; SORBS1 (IntAct) [PMID 36012204]; SORBS3 (IntAct) [PMID 35156780]; SORCS1 (IntAct/BioGRID) [PMID 26618866]; SORL1 (IntAct/BioGRID) [PMID 17110338]; SOWAHA (IntAct) [PMID 36012204]; SOX15 (IntAct) [PMID 35156780]; SPAG1 (IntAct) [PMID 36012204]; SPAG9 (IntAct) [PMID 36012204]; SPART (IntAct) [PMID 36012204]; SPATA2 (IntAct) [PMID 36012204].
CFTR interacts with SPATA6L (IntAct) [PMID 35156780]; SPATS2 (IntAct) [PMID 36012204]; SPCS2 (IntAct) [PMID 36012204]; SPCS3 (IntAct) [PMID 36012204]; SPDL1 (IntAct) [PMID 36012204]; SPECC1 (IntAct) [PMID 36012204]; SPECC1L (IntAct/BioGRID) [PMID 26618866, 29924966, 36012204]; SPEF1 (IntAct) [PMID 35156780]; SPEN (IntAct) [PMID 36012204]; SPOUT1 (IntAct) [PMID 29924966]; SPRR1B (IntAct/BioGRID) [PMID 26618866]; SPSB3 (IntAct) [PMID 35156780]; SPTAN1 (IntAct/BioGRID) [PMID 26618866, 29924966, 36012204]; SPTBN1 (IntAct/BioGRID) [PMID 26618866, 36012204]; SPTBN2 (IntAct) [PMID 36012204]; SPTLC1 (IntAct/BioGRID) [PMID 17110338, 36012204]; SPTLC2 (IntAct/BioGRID) [PMID 26618866, 36012204]; SQOR (IntAct/BioGRID) [PMID 17110338]; SQSTM1 (IntAct/BioGRID) [PMID 20711182, 23686137, 29924966, 36012204]; SRBD1 (IntAct) [PMID 36012204]; SRC (IntAct) [PMID 31324722, 36012204]; SRGAP2 (IntAct) [PMID 36012204]; SRI (IntAct) [PMID 36012204]; SRM (IntAct) [PMID 36012204]; SRP14 (IntAct/BioGRID) [PMID 26618866, 29924966, 36012204].
CFTR interacts with SRP54 (IntAct) [PMID 36012204]; SRP68 (IntAct) [PMID 35156780, 36012204]; SRPK1 (IntAct) [PMID 36012204]; SRPRA (IntAct) [PMID 36012204]; SRPRB (IntAct) [PMID 36012204]; SRRM1 (IntAct/BioGRID) [PMID 26618866]; SRRM2 (IntAct) [PMID 29924966, 36012204]; SRRT (IntAct) [PMID 36012204]; SRSF3 (IntAct) [PMID 29924966]; SRSF6 (IntAct) [PMID 36012204]; SRSF9 (IntAct/BioGRID) [PMID 26618866, 36012204]; SSBP1 (IntAct/BioGRID) [PMID 26618866, 31324722, 36012204]; SSH2 (IntAct) [PMID 29924966]; SSR1 (IntAct/BioGRID) [PMID 26618866, 36012204]; SSR3 (IntAct) [PMID 26618866, 36012204]; SSR4 (IntAct/BioGRID) [PMID 26618866, 36012204]; SSRP1 (IntAct) [PMID 36012204]; ST13 (IntAct) [PMID 36012204]; ST6GALNAC1 (IntAct) [PMID 35156780]; STAG2 (IntAct) [PMID 36012204]; STAM (IntAct) [PMID 36012204]; STAM2 (IntAct) [PMID 36012204]; STAP2 (IntAct) [PMID 35156780]; STAT1 (IntAct) [PMID 36012204]; STAT3 (IntAct) [PMID 26618866].
CFTR interacts with STAU1 (IntAct/BioGRID) [PMID 26618866, 31324722, 35156780, 36012204]; STAU2 (IntAct) [PMID 36012204]; STEAP3 (IntAct) [PMID 36012204]; STEEP1 (IntAct) [PMID 36012204]; STIM1 (IntAct) [PMID 36012204]; STIM2 (IntAct) [PMID 36012204]; STIMATE (IntAct) [PMID 35156780]; STIP1 (IntAct/DIP) [PMID 20534503, 26618866, 31324722, 36012204]; STK10 (IntAct) [PMID 36012204]; STK24 (IntAct) [PMID 26618866]; STK26 (IntAct) [PMID 35156780, 36012204]; STK3 (IntAct) [PMID 26618866, 36012204]; STK39 (IntAct) [PMID 36012204]; STK4 (IntAct) [PMID 36012204]; STMN1 (IntAct) [PMID 36012204]; STOM (IntAct) [PMID 36012204]; STOML2 (IntAct/BioGRID) [PMID 26618866, 31324722, 36012204]; STRADA (IntAct) [PMID 35156780]; STRAP (IntAct/BioGRID) [PMID 26618866, 29924966, 36012204]; STRBP (IntAct/BioGRID) [PMID 26618866]; STRN (IntAct) [PMID 36012204]; STRN3 (IntAct) [PMID 36012204]; STRN4 (IntAct) [PMID 36012204]; STT3A (IntAct) [PMID 26618866, 29924966, 36012204]; STT3B (IntAct) [PMID 36012204].
CFTR interacts with STUB1 (IntAct/BioGRID) [PMID 11146634, 15215316, 15611333, 19056735, 19098309, 21898230 and 3 more]; STX10 (IntAct) [PMID 36012204]; STX12 (IntAct) [PMID 36012204]; STX17 (IntAct) [PMID 36012204]; STX18 (IntAct) [PMID 36012204]; STX1A (BIND/BioGRID/HPRD) [PMID 9384384, 12209004]; STX2 (IntAct) [PMID 36012204]; STX3 (IntAct) [PMID 36012204]; STX4 (IntAct) [PMID 36012204]; STX5 (IntAct) [PMID 36012204]; STX6 (IntAct) [PMID 36012204]; STX7 (IntAct) [PMID 36012204]; STX8 (IntAct) [PMID 36012204]; STXBP1 (IntAct) [PMID 36012204]; STXBP2 (IntAct) [PMID 36012204]; STXBP3 (IntAct) [PMID 36012204]; STXBP4 (IntAct) [PMID 36012204]; SUB1 (IntAct) [PMID 31324722]; SUCLA2 (IntAct/BioGRID) [PMID 26618866, 36012204]; SUCLG1 (IntAct) [PMID 36012204]; SUCLG2 (IntAct/BioGRID) [PMID 26618866, 36012204]; SUGP2 (IntAct) [PMID 36012204]; SUGT1 (IntAct) [PMID 26618866, 31324722, 36012204]; SUMO1 (IntAct) [PMID 36012204]; SUMO4 (IntAct) [PMID 31324722].
CFTR interacts with SUPT16H (IntAct) [PMID 31324722]; SUPT5H (IntAct) [PMID 36012204]; SURF4 (IntAct/BioGRID) [PMID 26618866, 36012204]; SVIL (IntAct/BioGRID) [PMID 17110338, 26618866, 29924966, 36012204]; SWAP70 (IntAct) [PMID 36012204]; SYAP1 (IntAct) [PMID 36012204]; SYMPK (IntAct) [PMID 36012204]; SYNCRIP (IntAct) [PMID 29924966, 36012204]; SYNE2 (IntAct) [PMID 36012204]; SYNE4 (IntAct) [PMID 35156780]; SYNGR1 (IntAct) [PMID 36012204]; SYNGR2 (IntAct) [PMID 36012204]; SYNJ2BP (IntAct) [PMID 36012204]; SYNM (IntAct) [PMID 29924966]; SYNRG (IntAct) [PMID 36012204]; SYP (IntAct) [PMID 36012204]; SYT12 (IntAct) [PMID 35156780]; SYTL4 (IntAct) [PMID 36012204]; TAB1 (IntAct) [PMID 36012204]; TAB2 (IntAct) [PMID 36012204]; TACC1 (IntAct) [PMID 36012204]; TACC3 (IntAct) [PMID 36012204]; TAF10 (IntAct/BioGRID) [PMID 26618866]; TAF15 (IntAct) [PMID 36012204]; TAF7 (IntAct) [PMID 36012204].
CFTR interacts with TAFA3 (IntAct) [PMID 35156780]; TAFAZZIN (IntAct) [PMID 35156780]; TAGLN (IntAct) [PMID 29924966]; TAGLN2 (IntAct/BioGRID) [PMID 26618866, 29924966, 31324722, 36012204]; TAMM41 (IntAct) [PMID 36012204]; TANK (IntAct) [PMID 36012204]; TAOK1 (IntAct) [PMID 36012204]; TAP2 (IntAct/BioGRID) [PMID 26618866]; TAPBP (IntAct) [PMID 26618866, 29924966]; TARDBP (IntAct/BioGRID) [PMID 26618866, 31324722, 36012204]; TARS1 (IntAct) [PMID 36012204]; TARS2 (IntAct/BioGRID) [PMID 26618866, 36012204]; TASL (IntAct) [PMID 35156780]; TASOR (IntAct) [PMID 36012204]; TAX1BP1 (IntAct/BioGRID) [PMID 26618866, 36012204]; TBC1D10A (IntAct) [PMID 36012204]; TBC1D15 (IntAct/BioGRID) [PMID 26618866, 36012204]; TBC1D4 (IntAct) [PMID 36012204]; TBC1D5 (IntAct) [PMID 36012204]; TBC1D9B (IntAct/BioGRID) [PMID 26618866]; TBCA (IntAct) [PMID 36012204]; TBCB (IntAct) [PMID 36012204]; TBCD (IntAct) [PMID 36012204]; TBCE (IntAct) [PMID 36012204]; TBL2 (IntAct) [PMID 36012204].
CFTR interacts with TBL3 (IntAct) [PMID 36012204]; TBP (IntAct) [PMID 35156780]; TBR1 (IntAct) [PMID 31324722]; TBRG4 (IntAct) [PMID 26618866, 36012204]; TCEA1 (IntAct) [PMID 29924966]; TCERG1 (IntAct) [PMID 36012204]; TCOF1 (IntAct) [PMID 31324722]; TCP1 (IntAct) [PMID 22038833, 29924966, 36012204]; TCTN3 (IntAct) [PMID 35156780]; TDP2 (IntAct) [PMID 36012204]; TDRKH (IntAct) [PMID 36012204]; TECPR1 (IntAct) [PMID 29924966]; TECR (IntAct/BioGRID) [PMID 26618866, 29924966, 36012204]; TELO2 (IntAct) [PMID 26618866, 36012204]; TENM3 (IntAct) [PMID 36012204]; TES (IntAct/BioGRID) [PMID 26618866, 29924966, 36012204]; TEX10 (IntAct) [PMID 36012204]; TEX2 (IntAct) [PMID 36012204]; TEX264 (IntAct) [PMID 36012204]; TF (IntAct/BioGRID) [PMID 26618866]; TFAM (IntAct) [PMID 36012204]; TFAP2A (BioGRID) [PMID 20351096]; TFB1M (IntAct) [PMID 36012204]; TFB2M (IntAct) [PMID 36012204]; TFCP2 (IntAct) [PMID 36012204].
CFTR interacts with TFEB (IntAct) [PMID 35156780]; TFF2 (IntAct) [PMID 35156780]; TFG (IntAct/BioGRID) [PMID 17110338, 35156780, 36012204]; TFIP11 (IntAct) [PMID 36012204]; TFR2 (IntAct) [PMID 35156780]; TFRC (IntAct) [PMID 36012204]; TGFB1 (IntAct) [PMID 35156780]; TGFBI (IntAct) [PMID 31324722]; TGM2 (IntAct/BioGRID) [PMID 26618866, 29924966]; TGM3 (IntAct/BioGRID) [PMID 26618866]; TGS1 (IntAct) [PMID 35156780]; THADA (IntAct/BioGRID) [PMID 26618866]; THAP1 (IntAct) [PMID 29924966]; THAP11 (IntAct) [PMID 35156780]; THBS2 (IntAct) [PMID 26618866]; THEM6 (IntAct/BioGRID) [PMID 17110338, 26618866, 36012204]; THNSL1 (IntAct) [PMID 36012204]; THOC2 (IntAct) [PMID 36012204]; THOC3 (IntAct) [PMID 36012204]; THOC6 (IntAct) [PMID 36012204]; THRAP3 (IntAct) [PMID 29924966]; THUMPD1 (IntAct) [PMID 36012204]; THUMPD3 (IntAct) [PMID 36012204]; THY1 (IntAct) [PMID 29924966]; TIA1 (IntAct) [PMID 36012204].
CFTR interacts with TIAL1 (IntAct) [PMID 36012204]; TIAM1 (IntAct/BioGRID) [PMID 17110338]; TIGAR (IntAct) [PMID 36012204]; TIMD4 (IntAct) [PMID 35156780]; TIMM17B (IntAct) [PMID 36012204]; TIMM23 (IntAct) [PMID 36012204]; TIMM29 (IntAct) [PMID 36012204]; TIMM44 (IntAct) [PMID 36012204]; TIMM50 (IntAct/BioGRID) [PMID 26618866, 36012204]; TIMMDC1 (IntAct) [PMID 36012204]; TIPRL (IntAct) [PMID 36012204]; TJP1 (IntAct) [PMID 17110338, 36012204]; TJP2 (IntAct) [PMID 29924966, 36012204]; TJP3 (IntAct/BioGRID) [PMID 17110338]; TK1 (IntAct) [PMID 26618866, 35156780]; TKT (IntAct/BioGRID) [PMID 26618866, 29924966, 36012204]; TLCD4 (IntAct) [PMID 35156780]; TLN1 (IntAct) [PMID 36012204]; TLR3 (IntAct) [PMID 35156780]; TM7SF2 (IntAct) [PMID 26618866]; TM9SF2 (IntAct/BioGRID) [PMID 26618866]; TM9SF3 (IntAct/BioGRID) [PMID 26618866, 36012204]; TMCO1 (IntAct) [PMID 36012204]; TMED10 (IntAct) [PMID 29924966, 36012204]; TMED8 (IntAct) [PMID 36012204].
CFTR interacts with TMED9 (IntAct) [PMID 36012204]; TMEM126A (IntAct) [PMID 36012204]; TMEM161A (IntAct) [PMID 26618866]; TMEM165 (IntAct/BioGRID) [PMID 26618866, 36012204]; TMEM201 (IntAct) [PMID 36012204]; TMEM209 (IntAct) [PMID 36012204]; TMEM214 (IntAct) [PMID 36012204]; TMEM223 (IntAct) [PMID 36012204]; TMEM231 (IntAct) [PMID 36012204]; TMEM237 (IntAct) [PMID 35156780, 36012204]; TMEM30A (IntAct) [PMID 36012204]; TMEM33 (IntAct/BioGRID) [PMID 26618866, 29924966, 31324722, 36012204]; TMEM38B (IntAct) [PMID 36012204]; TMEM40 (IntAct/BioGRID) [PMID 26618866, 35156780]; TMEM43 (IntAct/BioGRID) [PMID 17110338, 26618866]; TMEM70 (IntAct) [PMID 26618866]; TMEM9 (IntAct) [PMID 36012204]; TMEM97 (IntAct) [PMID 36012204]; TMF1 (IntAct) [PMID 36012204]; TMOD1 (IntAct) [PMID 36012204]; TMOD2 (IntAct/BioGRID) [PMID 26618866]; TMOD3 (IntAct/BioGRID) [PMID 17110338, 26618866, 29924966, 36012204]; TMPO (IntAct) [PMID 36012204]; TMPRSS6 (IntAct) [PMID 35156780]; TMSB4X (IntAct) [PMID 29924966].
CFTR interacts with TMX1 (IntAct) [PMID 36012204]; TMX3 (IntAct) [PMID 26618866, 36012204]; TNFAIP2 (IntAct) [PMID 26618866]; TNFRSF10B (IntAct) [PMID 36012204]; TNFSF10 (IntAct) [PMID 35156780]; TNIK (IntAct) [PMID 36012204]; TNKS1BP1 (IntAct/BioGRID) [PMID 26618866, 36012204]; TNPO1 (IntAct) [PMID 31324722, 36012204]; TNPO3 (IntAct/BioGRID) [PMID 17110338, 26618866, 36012204]; TNRC6A (IntAct) [PMID 36012204]; TNRC6B (IntAct/BioGRID) [PMID 26618866, 36012204]; TNS3 (IntAct/BioGRID) [PMID 26618866]; TOLLIP (IntAct) [PMID 36012204]; TOM1 (IntAct) [PMID 36012204]; TOM1L1 (IntAct) [PMID 36012204]; TOM1L2 (IntAct) [PMID 29924966]; TOMM22 (IntAct) [PMID 36012204]; TOMM40 (IntAct) [PMID 36012204]; TOMM70 (IntAct) [PMID 36012204]; TONSL (IntAct) [PMID 35156780]; TOP1 (IntAct) [PMID 31324722]; TOP2A (IntAct/BioGRID) [PMID 26618866, 36012204]; TOP2B (IntAct) [PMID 36012204]; TOR1AIP1 (IntAct) [PMID 36012204]; TOR1AIP2 (IntAct) [PMID 26618866, 36012204].
CFTR interacts with TOR1B (IntAct) [PMID 35156780]; TOR4A (IntAct/BioGRID) [PMID 26618866]; TP53 (IntAct/BioGRID) [PMID 26618866, 29924966, 31324722, 36012204]; TP53BP1 (IntAct/BioGRID) [PMID 26618866, 36012204]; TP53BP2 (IntAct) [PMID 36012204]; TP53RK (IntAct) [PMID 36012204]; TPBG (IntAct) [PMID 36012204]; TPD52 (IntAct) [PMID 36012204]; TPD52L2 (IntAct) [PMID 26618866, 36012204]; TPH1 (IntAct) [PMID 36012204]; TPI1 (IntAct/BioGRID) [PMID 26618866, 29924966]; TPM1 (IntAct/BioGRID) [PMID 26618866, 29924966]; TPM2 (IntAct/BioGRID) [PMID 26618866, 29924966]; TPM3 (IntAct) [PMID 17110338, 29924966, 36012204]; TPM4 (IntAct/BioGRID) [PMID 26618866, 29924966, 36012204]; TPP1 (IntAct) [PMID 26618866]; TPR (IntAct/BioGRID) [PMID 26618866, 36012204]; TPRN (IntAct) [PMID 31324722]; TPT1 (IntAct) [PMID 36012204]; TPX2 (IntAct) [PMID 36012204]; TRABD (IntAct) [PMID 36012204]; TRAF2 (IntAct) [PMID 31324722, 36012204]; TRAF6 (IntAct) [PMID 36012204]; TRAFD1 (IntAct/BioGRID) [PMID 26618866, 35156780, 36012204]; TRAP1 (IntAct) [PMID 36012204].
CFTR interacts with TRIM16 (IntAct) [PMID 35156780]; TRIM16L (IntAct) [PMID 35156780]; TRIM21 (IntAct/BioGRID) [PMID 26618866, 29924966, 31324722]; TRIM25 (IntAct) [PMID 31324722, 36012204]; TRIM27 (IntAct) [PMID 35156780]; TRIM28 (IntAct/BioGRID) [PMID 26618866, 36012204]; TRIM29 (IntAct/BioGRID) [PMID 26618866, 31324722]; TRIM32 (IntAct) [PMID 26618866, 35156780]; TRIM33 (IntAct) [PMID 36012204]; TRIM4 (IntAct) [PMID 36012204]; TRIM5 (IntAct/BioGRID) [PMID 26618866, 35156780]; TRIO (IntAct) [PMID 26618866]; TRIOBP (IntAct) [PMID 31324722, 36012204]; TRIP11 (IntAct) [PMID 36012204]; TRIP12 (IntAct/BioGRID) [PMID 17110338, 36012204]; TRIP13 (IntAct) [PMID 29924966, 36012204]; TRIP6 (IntAct) [PMID 29924966, 36012204]; TRMT1 (IntAct) [PMID 35156780]; TRMT10C (IntAct) [PMID 36012204]; TRMT1L (IntAct) [PMID 36012204]; TRNT1 (IntAct) [PMID 36012204]; TSC1 (IntAct) [PMID 36012204]; TSC22D1 (IntAct) [PMID 35156780]; TSFM (IntAct) [PMID 36012204]; TSG101 (IntAct) [PMID 36012204].
CFTR interacts with TSN (IntAct) [PMID 36012204]; TST (IntAct) [PMID 36012204]; TSTD2 (IntAct) [PMID 36012204]; TTBK2 (IntAct/BioGRID) [PMID 26618866]; TTC1 (IntAct) [PMID 31324722, 36012204]; TTC27 (IntAct/BioGRID) [PMID 26618866]; TTC4 (IntAct) [PMID 36012204]; TTC7B (IntAct) [PMID 36012204]; TTC9C (IntAct) [PMID 36012204]; TTF2 (IntAct) [PMID 36012204]; TTI1 (IntAct/BioGRID) [PMID 26618866]; TTK (IntAct) [PMID 36012204]; TTLL12 (IntAct) [PMID 36012204]; TTN (IntAct) [PMID 36012204]; TTR (IntAct) [PMID 35156780]; TUBA1B (IntAct) [PMID 36012204]; TUBA1C (IntAct) [PMID 29924966, 31324722]; TUBA4A (IntAct) [PMID 29924966]; TUBA8 (IntAct/BioGRID) [PMID 26618866]; TUBAL3 (IntAct) [PMID 29924966, 36012204]; TUBB (IntAct) [PMID 29924966, 36012204]; TUBB1 (IntAct/BioGRID) [PMID 26618866]; TUBB2A (IntAct) [PMID 31324722, 36012204]; TUBB2B (IntAct) [PMID 31324722, 36012204]; TUBB3 (IntAct/BioGRID) [PMID 26618866, 36012204].
CFTR interacts with TUBB4A (IntAct) [PMID 36012204]; TUBB4B (IntAct) [PMID 29924966, 36012204]; TUBB6 (IntAct/BioGRID) [PMID 26618866, 29924966, 31324722, 36012204]; TUBB8 (IntAct) [PMID 29924966]; TUBG1 (IntAct) [PMID 36012204]; TUBG2 (IntAct/BioGRID) [PMID 26618866, 31324722]; TUBGCP2 (IntAct) [PMID 36012204]; TUBGCP3 (IntAct) [PMID 26618866]; TUFM (IntAct) [PMID 29924966, 36012204]; TULP3 (IntAct) [PMID 36012204]; TUT4 (IntAct) [PMID 36012204]; TWF1 (IntAct) [PMID 31324722, 36012204]; TWF2 (IntAct) [PMID 36012204]; TXLNA (IntAct) [PMID 36012204]; TXLNG (IntAct) [PMID 36012204]; TXN (IntAct) [PMID 29924966, 36012204]; TXNDC5 (IntAct) [PMID 36012204]; TXNL1 (IntAct) [PMID 36012204]; TXNRD2 (IntAct) [PMID 35156780]; TYMS (IntAct) [PMID 36012204]; U2SURP (IntAct) [PMID 36012204]; UACA (IntAct) [PMID 29924966, 36012204]; UBA1 (IntAct/BioGRID) [PMID 26618866, 36012204]; UBA2 (IntAct) [PMID 26618866, 36012204]; UBA5 (IntAct) [PMID 36012204].
CFTR interacts with UBA52 (IntAct/DIP/BioGRID) [PMID 17110338, 25406061, 36012204]; UBA6 (IntAct) [PMID 36012204]; UBAC2 (IntAct/BioGRID) [PMID 26618866]; UBAP2 (IntAct) [PMID 36012204]; UBAP2L (IntAct) [PMID 36012204]; UBB (IntAct/DIP/BioGRID) [PMID 17110338, 25406061]; UBC (IntAct/DIP/BioGRID) [PMID 17110338, 25406061]; UBE2G2 (IntAct) [PMID 36012204]; UBE2I (BioGRID) [PMID 23155000, 26627832]; UBE2J1 (IntAct/HPRD) [PMID 16901789, 36012204]; UBE2L3 (IntAct) [PMID 29924966, 36012204]; UBE2M (IntAct) [PMID 36012204]; UBE2O (IntAct) [PMID 36012204]; UBE2Q1 (IntAct) [PMID 36012204]; UBE2S (IntAct) [PMID 29924966, 36012204]; UBE2V2 (IntAct) [PMID 36012204]; UBE3A (IntAct/BioGRID) [PMID 17110338, 19233847, 36012204]; UBE3C (IntAct/BioGRID) [PMID 26618866]; UBE4A (IntAct) [PMID 36012204]; UBL4A (IntAct) [PMID 36012204]; UBQLN1 (IntAct) [PMID 36012204]; UBQLN2 (IntAct) [PMID 36012204]; UBQLN4 (IntAct) [PMID 29924966, 36012204]; UBR3 (IntAct/BioGRID) [PMID 26618866]; UBR4 (IntAct/BioGRID) [PMID 26618866, 29924966, 31324722, 36012204].
CFTR interacts with UBR5 (IntAct/BioGRID) [PMID 26618866]; UBTD2 (IntAct) [PMID 36012204]; UBTF (IntAct/BioGRID) [PMID 26618866]; UBXN1 (IntAct/BioGRID) [PMID 26618866, 36012204]; UBXN4 (IntAct) [PMID 36012204]; UCHL1 (IntAct) [PMID 29924966, 36012204]; UCHL3 (IntAct) [PMID 36012204]; UCHL5 (IntAct) [PMID 36012204]; UCK2 (IntAct) [PMID 36012204]; UFD1 (IntAct) [PMID 36012204]; UFL1 (IntAct) [PMID 36012204]; UFSP2 (IntAct) [PMID 36012204]; UGDH (IntAct/BioGRID) [PMID 26618866, 36012204]; UGGT1 (IntAct/BioGRID) [PMID 26618866, 36012204]; UHRF1 (IntAct) [PMID 36012204]; ULK3 (IntAct) [PMID 35156780]; UMPS (IntAct) [PMID 26618866, 36012204]; UNC119 (IntAct) [PMID 35156780]; UNC45A (IntAct/BioGRID) [PMID 26618866, 29924966, 36012204]; UNC45B (IntAct) [PMID 35156780]; UNC5B (IntAct) [PMID 36012204]; UNC93B1 (IntAct) [PMID 35156780]; UNK (IntAct) [PMID 36012204]; UPF1 (IntAct/BioGRID) [PMID 26618866, 36012204]; UPK3B (IntAct) [PMID 35156780].
CFTR interacts with UQCC1 (IntAct) [PMID 36012204]; UQCR10 (IntAct) [PMID 36012204]; UQCRC1 (IntAct/BioGRID) [PMID 26618866, 36012204]; UQCRC2 (IntAct/BioGRID) [PMID 26618866, 36012204]; UQCRFS1 (IntAct) [PMID 36012204]; USE1 (IntAct) [PMID 36012204]; USO1 (IntAct) [PMID 36012204]; USP10 (IntAct/BioGRID) [PMID 19398555, 20215869, 21455491, 22904170, 35156780, 36012204]; USP14 (IntAct) [PMID 31324722, 36012204]; USP15 (IntAct) [PMID 36012204]; USP19 (IntAct/BioGRID) [PMID 19465887, 36012204]; USP26 (IntAct) [PMID 35156780]; USP28 (IntAct) [PMID 35156780]; USP33 (IntAct) [PMID 36012204]; USP47 (IntAct) [PMID 36012204]; USP5 (IntAct) [PMID 36012204]; USP54 (IntAct) [PMID 36012204]; USP6NL (IntAct) [PMID 36012204]; USP7 (IntAct) [PMID 36012204]; USP9X (IntAct/BioGRID) [PMID 17110338, 26618866, 31324722, 36012204]; USP9Y (IntAct) [PMID 26618866]; UTP11 (IntAct) [PMID 36012204]; UTP14A (IntAct) [PMID 36012204]; UTP18 (IntAct) [PMID 36012204]; UTP6 (IntAct) [PMID 36012204].
CFTR interacts with UTRN (IntAct) [PMID 36012204]; UTS2 (IntAct) [PMID 36012204]; VAC14 (IntAct) [PMID 36012204]; VAMP2 (IntAct) [PMID 36012204]; VAMP3 (IntAct) [PMID 36012204]; VAMP4 (IntAct) [PMID 35156780]; VAMP7 (IntAct) [PMID 36012204]; VAMP8 (IntAct) [PMID 36012204]; VANGL1 (IntAct) [PMID 36012204]; VAPA (IntAct/BioGRID) [PMID 26618866, 35156780, 36012204]; VAPB (IntAct/BioGRID) [PMID 26618866, 35156780, 36012204]; VARS1 (IntAct) [PMID 36012204]; VASN (IntAct) [PMID 35156780]; VASP (IntAct) [PMID 31324722]; VAV1 (IntAct) [PMID 35156780]; VBP1 (IntAct) [PMID 36012204]; VCL (IntAct/BioGRID) [PMID 26618866, 29924966, 36012204]; VCP (IntAct/BioGRID) [PMID 16621797, 16954204, 17110338, 17272822, 18216283, 19828134 and 3 more]; VDAC1 (IntAct) [PMID 26618866, 36012204]; VDAC2 (IntAct/BioGRID) [PMID 26618866, 35156780, 36012204]; VDAC3 (IntAct) [PMID 36012204]; VEGFA (IntAct) [PMID 35156780]; VEPH1 (IntAct) [PMID 35156780]; VEZT (IntAct) [PMID 36012204]; VGLL3 (IntAct/BioGRID) [PMID 26618866].
CFTR interacts with VIM (IntAct/BioGRID) [PMID 22038833, 26618866, 36012204]; VIPR1 (BioGRID) [PMID 17110338]; VMA21 (IntAct) [PMID 36012204]; VMP1 (IntAct) [PMID 29924966, 36012204]; VPS16 (IntAct) [PMID 31324722]; VPS26A (IntAct) [PMID 36012204]; VPS28 (IntAct) [PMID 35156780]; VPS29 (IntAct) [PMID 36012204]; VPS33B (IntAct) [PMID 36012204]; VPS35 (IntAct) [PMID 31324722, 36012204]; VPS37B (IntAct) [PMID 36012204]; VPS37C (IntAct) [PMID 36012204]; VPS45 (IntAct) [PMID 36012204]; VPS4A (IntAct/BioGRID) [PMID 17110338, 26618866, 31324722, 35156780, 36012204]; VPS4B (IntAct) [PMID 26618866, 35156780]; VRK1 (IntAct) [PMID 36012204]; VRK2 (IntAct) [PMID 36012204]; VTA1 (IntAct) [PMID 36012204]; VTI1A (IntAct) [PMID 36012204]; VTI1B (IntAct) [PMID 35156780, 36012204]; VTN (IntAct/BioGRID) [PMID 26618866, 31324722]; VWA8 (IntAct) [PMID 26618866]; WARS1 (IntAct) [PMID 26618866, 36012204]; WASF1 (IntAct) [PMID 36012204]; WASF2 (IntAct) [PMID 36012204].
CFTR interacts with WASHC2A (IntAct) [PMID 36012204]; WASL (IntAct) [PMID 36012204]; WBP2 (IntAct) [PMID 36012204]; WDR1 (IntAct) [PMID 31324722]; WDR26 (IntAct) [PMID 36012204]; WDR3 (IntAct) [PMID 36012204]; WDR36 (IntAct) [PMID 36012204]; WDR44 (IntAct) [PMID 36012204]; WDR5B (IntAct) [PMID 35156780]; WDR6 (IntAct) [PMID 36012204]; WDR90 (IntAct) [PMID 36012204]; WFS1 (IntAct) [PMID 17110338]; WLS (IntAct) [PMID 36012204]; WNK1 (IntAct) [PMID 36012204]; WRNIP1 (IntAct) [PMID 29924966, 36012204]; WSB1 (IntAct) [PMID 17110338]; WTAP (IntAct) [PMID 36012204]; WWOX (IntAct) [PMID 36012204]; WWP2 (IntAct) [PMID 35156780]; XAB2 (IntAct) [PMID 36012204]; XAGE3 (IntAct) [PMID 35156780]; XIAP (IntAct) [PMID 36012204]; XKR8 (IntAct) [PMID 35156780]; XPNPEP3 (IntAct/BioGRID) [PMID 17110338, 26618866, 29924966]; XPO1 (IntAct/BioGRID) [PMID 17110338, 26618866, 29924966, 36012204].
CFTR interacts with XPO4 (IntAct/BioGRID) [PMID 26618866]; XPO5 (IntAct) [PMID 26618866, 36012204]; XPO7 (IntAct) [PMID 36012204]; XPOT (IntAct/BioGRID) [PMID 26618866, 36012204]; XPR1 (IntAct) [PMID 36012204]; XRCC5 (IntAct/BioGRID) [PMID 26618866, 29924966, 31324722, 36012204]; XRCC6 (IntAct) [PMID 22038833, 29924966, 36012204]; XRN1 (IntAct) [PMID 36012204]; XRN2 (IntAct) [PMID 36012204]; YAP1 (IntAct) [PMID 36012204]; YARS1 (IntAct) [PMID 36012204]; YARS2 (IntAct) [PMID 36012204]; YBX1 (IntAct) [PMID 29924966, 31324722, 36012204]; YBX2 (IntAct) [PMID 31324722]; YBX3 (IntAct) [PMID 36012204]; YEATS2 (IntAct) [PMID 36012204]; YES1 (IntAct) [PMID 29924966, 31324722, 36012204]; YIF1A (IntAct) [PMID 36012204]; YIF1B (IntAct) [PMID 26618866, 36012204]; YIPF5 (IntAct) [PMID 26618866]; YKT6 (IntAct) [PMID 36012204]; YLPM1 (IntAct) [PMID 36012204]; YME1L1 (IntAct/BioGRID) [PMID 26618866, 36012204]; YTHDC2 (IntAct) [PMID 36012204]; YTHDF1 (IntAct) [PMID 35156780, 36012204].
CFTR interacts with YTHDF2 (IntAct/BioGRID) [PMID 26618866, 36012204]; YTHDF3 (IntAct/BioGRID) [PMID 26618866, 36012204]; YWHAB (IntAct/BioGRID) [PMID 26618866, 29924966, 36012204]; YWHAE (IntAct/BioGRID) [PMID 26618866, 29924966, 36012204]; YWHAG (IntAct/BioGRID) [PMID 26618866, 36012204]; YWHAH (IntAct/BioGRID) [PMID 26618866, 36012204]; YWHAQ (IntAct) [PMID 29924966, 31324722, 36012204]; YWHAZ (IntAct/BioGRID) [PMID 26618866, 29924966, 31324722, 36012204]; ZBED2 (IntAct) [PMID 35156780]; ZC2HC1B (IntAct) [PMID 35156780]; ZC3H11A (IntAct) [PMID 36012204]; ZC3H14 (IntAct) [PMID 36012204]; ZC3H15 (IntAct) [PMID 36012204]; ZC3H18 (IntAct) [PMID 26618866]; ZC3HAV1 (IntAct) [PMID 31324722, 36012204]; ZC3HAV1L (IntAct) [PMID 36012204]; ZDHHC15 (IntAct) [PMID 35156780]; ZDHHC5 (IntAct) [PMID 36012204]; ZFP57 (IntAct) [PMID 35156780]; ZFPL1 (IntAct) [PMID 36012204]; ZFR (IntAct) [PMID 36012204]; ZFYVE16 (IntAct) [PMID 36012204]; ZFYVE26 (IntAct) [PMID 35156780]; ZGRF1 (IntAct) [PMID 35156780]; ZMPSTE24 (IntAct) [PMID 36012204].
CFTR interacts with ZMYM4 (IntAct) [PMID 36012204]; ZNF112 (IntAct) [PMID 35156780]; ZNF207 (IntAct) [PMID 29924966, 36012204]; ZNF213 (IntAct) [PMID 35156780]; ZNF22 (IntAct) [PMID 35156780]; ZNF24 (IntAct) [PMID 36012204]; ZNF281 (IntAct) [PMID 26618866, 36012204]; ZNF326 (IntAct) [PMID 36012204]; ZNF462 (IntAct) [PMID 35156780]; ZNF598 (IntAct) [PMID 36012204]; ZNF622 (IntAct) [PMID 36012204]; ZNF638 (IntAct) [PMID 36012204]; ZNF69 (IntAct) [PMID 35156780]; ZNF770 (IntAct) [PMID 35156780]; ZNG1A (IntAct) [PMID 26618866]; ZNG1B (IntAct) [PMID 26618866]; ZNG1E (IntAct) [PMID 26618866]; ZNRD2 (IntAct) [PMID 36012204]; ZPR1 (IntAct) [PMID 36012204]; ZUP1 (IntAct) [PMID 35156780]; ZW10 (IntAct/BioGRID) [PMID 26618866, 36012204]; ZWINT (IntAct) [PMID 36012204]; ZYG11B (IntAct/BioGRID) [PMID 26618866]; ZYX (IntAct) [PMID 36012204].
CFTR is in a complex with ADRB2 (CORUM) [PMID 12502786]; EZR (CORUM) [PMID 16129695]; GOPC (CORUM) [PMID 20130090]; NHERF1 (CORUM) [PMID 12502786, 16129695]; STX6 (CORUM) [PMID 20130090].